Organism: Homo sapiens
Source: miEAA, miRBase Seed family mature

microRNAs (1):
hsa-miR-5684

microRNA set: ACUCUAG
